GO term: URM1 activating enzyme activity
Species: Sus scrofa
Database: Gene Ontology annotations
Description: Catalysis of the activation of the small ubiquitin-related modifier URM1, through the formation of an ATP-dependent high-energy thiolester bond.
Identifier: GO:0042292
Parent terms: is a ubiquitin-like modifier activating enzyme activity
Aspect: molecular function
Evidence codes: IBA biological aspect of ancestor; IEA electronic annotation; ISS sequence or structural similarity

Genes annotated directly (1):
- MOCS3 (molybdenum cofactor synthesis 3): enables, ISS; IBA; IEA
